Organism: Mus musculus
Source: Enrichr library ENCODE Histone Modifications 2015
Set type: genes marked by a histone modification in a cell type, from ChIP-seq
Resource: http://genome.ucsc.edu/ENCODE/downloads.html

Genes (1999):
0610038B21Rik, 1110059G10Rik, 1700008J07Rik, 1700022H16Rik, 1700030J22Rik, 1700030K09Rik, 1700056E22Rik, 1700065D16Rik, 1700088E04Rik, 1700113A16Rik, 1810014B01Rik, 1810034E14Rik, 2200002D01Rik, 2210016L21Rik, 2210408F21Rik, 2210408I21Rik, 2310022A10Rik, 2310068J16Rik, 2410004B18Rik, 2610005L07Rik, 2610020C07Rik, 2610035D17Rik, 2700049A03Rik, 2700099C18Rik, 2810001G20Rik,
2810002D19Rik, 2810405F15Rik, 2900076A07Rik, 3110040N11Rik, 3110056K07Rik, 3300002I08Rik, 4632428C04Rik, 4732491K20Rik, 4833420G17Rik, 4833422C13Rik, 4921524J17Rik, 4930412C18Rik, 4930465K10Rik, 4930467K11Rik, 4930563E22Rik, 4933406C10Rik, 4933439C10Rik, 5031434O11Rik, 5430402O13Rik, 5730420D15Rik, 6030458C11Rik, 6330549D23Rik, 6530402F18Rik, 9130401M01Rik, 9430037G07Rik,
9430038I01Rik, 9530052E02Rik, A130010J15Rik, A230020J21Rik, A230072C01Rik, A330009N23Rik, A330069E16Rik, A430035B10Rik, A930005H10Rik, A930018P22Rik, A930024E05Rik, AA465934, AA474331, AA543186, Aadat, Aasdh, Abcb8, Abcd2, Abcf2, Abhd1, Abhd17c, Abhd8, Abi2, Acap3, Acat3,
Acbd4, Accs, Acin1, Aco2, Acp2, Acsf2, Acsf3, Actr5, Actr6, Acy1, Adam10, Adam17, Adamts6, Adcy9, Adi1, Adnp, Adprm, Adprs, AF357399, Afap1l2, Afg2a, Afg2b, Agap2, Agbl3, Agfg2,
Agk, Agpat4, Ahctf1, Ahsa1, AI314180, AI317395, AI467606, AI597479, AI987944, Aimp1, Aimp2, AK010878, Ak8, Akr1e1, Akr7a5, Aldh18a1, Aldh3a2, Aldh4a1, Aldh7a1, Alg11, Alg14, Alg2, Alg8, Als2, Amacr,
Anapc2, Anapc5, Anapc7, Ankle1, Ankra2, Ankrd12, Ankrd26, Ankrd27, Ankrd28, Ankrd37, Anp32e, Anxa4, Ap1s3, Ap2b1, Ap3s2, Apbb1, Hap1, Apex2, Aph1b, Api5, Aplf, Apobec3, Apol10b, Appl2, Aptx,
Aqp11, Ar, Arf1, Arhgap35, Arid1b, Arid4a, Arid5b, Ark2n, Arl1, Arl16, Arl4d, Arl6, Arl5b, Arl6ip6, Armc10, Armh3, Arpin, Arrdc1, Asb13, Ascc1, Asnsd1, Aste1, Atad1, Atad3a, Atf6, Atg13,
Atg14, Atg2b, Atg3, Atg4c, Atp11b, Atp1b2, Atp5mc2, Atp5mk, Atp6v1c1, Atp6v1e1, Atp6v1f, Atpaf1, Rad54l, AU019823, AU040320, AW046200, AW146154, AW209491, AY074887, Azin1, B130024G19Rik, B3GNT1, B430319G15Rik, B4galt1, B4galt6,
B930059L03Rik, B9d1, Bbx, BC002163, BC003965, BC017158, BC017643, BC023829, BC026590, BC028528, BC031181, BC052040, BC055324, Bccip, Bckdha, Bcl2l1, Bclaf1, Bend3, Bhlhe41, Bik, Blmh, Bloc1s4, Bloc1s5, Bltp3b, Blzf1,
Bmi1, Bms1, Bnip1, Bod1l, Bola1, Brd8, Brd9, Brip1, Brms1, Brms1l, Bst2, Btbd10, Btbd2, Btbd8, Btbd9, Btd, Btg1, Bub1, Bzw2, C530005A16Rik, C920021L13Rik, Ca5b, Cabyr, Calr3, Camkmt, Camta2,
Capg, Capza2, Carinh, Carns1, Cast, Cbr2, Cbx4, Cbx5, Cc2d1a, Cc2d2a, Ccdc117, Ccdc124, Ccdc127, Ccdc137, Ccdc138, Ccdc15, Ccdc167, Ccdc174, Ccdc28a, Ccdc28b, Ccdc30, Ccdc38, Ccdc47, Ccdc57, Ccdc8,
Ccdc80, Ccdc87, Ccnc, Ccne2, Ccp110, Ccs, Cct3, Cct6a, Cct6b, Ccz1, Cd164, Cd274, Cd55, Cdc14b, Cdc7, Cdca5, Cdca7l, Cdca8, Cdh18, Cdk17, Cdk5rap1, Cdkal1, Cdkl2, Cdkl3, Cdr2l,
Cebpz, Cebpzos, Cenatac, Cenph, Cenpk, Cenpn, Cenpq, Cenpt, Cenpu, Cep112, Cep120, Cep128, Cep41, Cep55, Cep70, Cep89, Cep95, Cers5, Cetn3, Cfap298, Cfap299, Cfap300, Cgas, Cggbp1, Cgrrf1,
Chac2, Champ1, Chd9, Chek1, Cherp, Chfr, Chmp2b, Chmp7, Chn2, Chrnb1, Churc1, Ciart, Cinp, Cirsr, Clcn4, Clhc1, Clic1, Clip1, Clip3, Clp1, Clspn, Cmc2, Cmss1, Cmtr2, Cnbp,
Cnih1, Cnih4, Cnnm3, Cnot11, Cnot6l, Cnot8, Cnpy4, Cnr1, Cntrl, Coa5, Coa6, Coa7, Cog1, Cog5, Cog7, Cog8, Col14a1, Commd10, Cope, Copg2, Cops3, Copz1, Coq3, Coq4, Cox10,
Cox11, Cox18, Cox20, Cpap, Cpne1, Cpox, Cpsf2, Cpsf3, Cpsf4, Crls1, Cryab, Csf1, Cspp1, Cstad, Ctdsp2, Ctf1, Ctps1, Ctsc, Ctso, Cttn, Cxcl1, Cxcr4, Cxxc5, Cyb561d2, Cyb5r4,
Cyfip2, Cyp4f17, Cyp4f41-ps, Czib, D030028A08Rik, D130020L05Rik, D8Ertd738e, Daglb, Dand5, Dapk3, Dbi, Dbnl, Dcaf10, Dcaf13, Dcaf6, Dclre1c, Dcps, Dctn5, Dctpp1, Dcun1d2, Dcxr, Ddb2, Ddx1, Ddx11, Ddx19a,
Ddx31, Ddx50, Ddx55, Ddx60, Decr1, Decr2, Dedd2, Dennd3, Dennd4a, Dennd4c, Dennd6b, Dgka, Dgkd, Dhfr, Dhps, Dhrs11, Dhrs4, Dhrs7, Dhx15, Dhx34, Dhx38, Dis3, Dixdc1, Dlec1, Dlg1,
Dmac2, Dmac2l, Dnaaf3, Dnai4, Dnaja1, Dnaja2, Dnajb11, Dnajc12, Dnajc17, Dnajc30, Dnase1l1, Dnlz, Dnm2, Dnttip2, Dpcd, Dph3, Dph5, Dph6, Drg2, Drosha, Dscc1, Dsn1, Dtx3, Dtx3l, Dtx4,
Dtymk, Dus4l, Dusp16, Dusp23, Dym, Dync2h1, Dynll1, Dyrk1b, Dzank1, Dzip3, E130317F20Rik, E2f2, Eapp, Ebpl, Ecd, Echdc3, Echs1, Eci1, Eci2, Ecm1, Ecsit, Edem1, Edem2, Edf1, Edrf1,
Eef1b2, Efcab14, Efcab7, Efhb, Efhd1, Efl1, Efna5, Egr1, Eid1, Eif2ak4, Eif2b1, Eif2b4, Eif2b5, Eif2s3x, Eif3b, Eif3c, Eif3h, Eif3i, Eif3k, Eif3l, Eif3m, Elf1, Ell, Elmod3, Elp1,
Elp4, Elp6, Emc3, Emc9, Eml6, En1, Eno3, Eno4, Eny2, Epb41l3, Epb41l4a, Epb41l5, Epha3, Epha7, Ephb3, Ephb4, Eps15, Eral1, Erap1, Ercc1, Ercc3, Ercc8, Erp44, Esco1, Espl1,
Esr2, Etaa1, Etfa, Etfdh, Etv4, Eva1c, Evc, Evc2, Ewsr1, Exo5, Exoc3, Exoc6, Exosc3, Exosc4, Extl3, F3, Fabp3, Fahd2a, Fam110c, Fam120b, Fam133b, Fam149b, Fam174c, Fam227a, Fam43a,
Fam98c, Fancd2, Fanci, Fancl, Farsb, Fbl, Fbn1, Fbxl12os, Fbxl15, Fbxl3, Fbxl4, Fbxl5, Fbxl6, Fbxl8, Fbxl9, Fbxo16, Fbxo25, Fbxo28, Fbxo38, Fbxo47, Fbxo48, Fbxo8, Fbxw7, Fbxw8, Fchsd1,
Fen1, Fgf5, Fgfr1op2, Fig4, Firre, Fkbp1b, Flad1, Flicr, Flii, Fmn1, Fnbp1l, Fnip1, Fnta, Focad, Fos, Foxc1, Fryl, Fst, Fto, Ftsj1, Fubp1, Fuom, FUT10, Fut8, Fuz,
Fyn, Fzd1, Fzd4, Gadd45gip1, Gak, Galns, Galnt7, Ganab, Gapdh, Gask1b, Gata3, Gatb, Gatc, Gbp2, Gbp7, Gcc2, Gcfc2, Gch1, Gdi2, Gdpd1, Gem, Gemin2, Gemin6, Gemin8, Gfra1,
Gga1, Ggct, Ggcx, Ghdc, Gin1, Gjc1, Gli3, Glod4, Glrp1, Glrx2, Gls2, Gm10658, Gm11110, Gm14322, Gm15417, Gm15612, Gm15772, Gm16023, Gm16386, Gm16596, Gm16796, Gm16894, Gm16897, Gm17801, Gm19710,
Gm20257, Gm20604, Gm2518, Gm3604, Gm4013, Gm4532, Gm5069, Gm6034, Gm9920, Gm9958, Gmppb, Gmpr, Gng10, Gnl3l, Gnpda2, Golga1, Golph3l, Gon4l, Gosr1, Gosr2, Got1, Gpalpp1, Gpat3, Gphr, Gpn2,
Gpn3, Gpr137, Gpr157, Gprasp3, Gps2, Gramd2b, Gripap1, Grpel1, Gsdme, Gskip, Gstcd, Gstm1, Gstm5, Gsto2, Gstp1, Gtf2e1, Gtf2h3, Gtf2h5, Gtf2ird2, Gtf3c4, Gtf3c6, Gtse1, Guf1, Guk1, Gusb,
Gsr, H1f1, H1f3, H2-T10, H2-T22, H2ac13, H2az1, H2bc13, H2bc18, H4c16, Hacl1, Hadhb, Hars1, Hars2, Hat1, Haus3, Haus6, Hax1, Hcfc1, Ppox, Hdac10, Hdac3, Hdac8, Hemk1, Hexb,
Hgs, Hhex, Hilpda, Hint1, Hint3, Hira, Hivep2, Hmga1b, Hnrnpd, Hoga1, Homez, Hoxa13, Hoxc12, Hoxc13, Hoxc4, Hoxc9, Hpdl, Hpf1, Hscb, Hsd17b11, Hsd17b8, Hsf2, Hsp90ab1, Hspa13, Hspa4,
Hspb1, Hsph1, Htra2, Hus1, Hyal1, Hycc2, Hyls1, Iba57, Ica1, Ice2, Id4, Idi1, Ier5, Ier5l, Ifi211, Ifrd1, Ift122, Ift22, Ift27, Ift38, Ift52, Ift56, Ift70a1, Ift80, Ift81,
Igbp1, Ikzf2, Il10rb, Il17rc, Il6ra, Immp1l, Inca1, Ing2, Ing3, Ing4, Inka1, Ino80, Ino80b, Inpp1, Inpp5f, Inpp5k, Ints13, Ints8, Intu, Ipo5, Ippk, Iqcb1, Iqck, Irak1bp1, Irf1,
Irf2, Irf2bp1, Irf2bp2, Irf3, Irf7, Isg20l2, Isl2, Isoc2b, Itch, Itfg1, Itga1, Itgb1bp1, Itgb8, Itpa, Ivd, Ivns1abp, Jade2, Jcad, Jmjd4, Jmjd7, Jmy, Kansl2, Katnal1, Katnal2, Katnb1,
Kbtbd3, Kbtbd4, Kcnab2, Kcnn1, Kctd20, Kctd21, Kdm5b, Keap1, Khk, Kif13a, Kif15, Kif18b, Kif20a, Kif23, Kif2a, Kif4, Kif5c, Kif9, Sco1, Kitl, Klc2, Klf13, Klf5, Klhdc1, Klhdc8b,
Klhl12, Klhl17, Klhl18, Klhl26, Klhl7, Kmt5a, Kmt5b, Kyat1, L2hgdh, Larp4b, Lars2, Lcmt2, Ldah, Lekr1, Letmd1, Lhx6, Lin9, Lmbr1, Lmf1, Lmo7, Lnpep, Lockd, Lonrf3, Lpcat1, Lrfn4,
Lrguk, Lrig3, Lrrc40, Lrrc49, Lrrc61, Lrrcc1, Lrrk2, Lrwd1, Lsm3, Lsm7, Lta4h, Ltbp1, Lurap1l, Ly75, Lyrm1, Lysmd4, Lzic, Macir, Mad1l1, Mad2l2, Malt1, Man1b1, Man2b1, Man2c1, Manba,
Maoa, Map1a, Map1lc3a, Map2k6, Map6d1, Mapk6, Mapkbp1, Matcap2, Maz, Mbd4, Mbd5, Mblac1, Mboat7, Mccc1os, Mccc2, Mcm4, Mcub, Mdm4, Me3, Med11, Med17, Med26, Med8, Megf8, Memo1,
Mertk, Metap1, Metrnl, Mettl1, Mettl13, Mettl17, Mettl22, Mettl26, Mettl4, Mettl9, Mfn1, Mfn2, Mgme1, Micos10, Mief2, Mier1, Mif, Miip, Mir125b-1, Mir132, Mir142, Mir152, Mir1893, Mir1894, Mir1956,
Mir212, Mir423, Mir5100, Mir707, Mir760, Mis18a, Mitd1, Mitf, Mkln1, Mkln1os, Mlx, Mmachc, Mmadhc, Mmp28, Mms22l, Mns1, Mob4, Mok, Mon1a, Mon1b, Mospd3, Mov10, Mpdu1, Mphosph10, Mphosph9,
Mplkip, Mppe1, Mpst, Mpv17, Mpzl3, Mre11a, Mrgbp, Mrm3, Mroh8, Mrpl1, Mrpl13, Mrpl2, Mrpl22, Mrpl30, Mrpl32, Mrpl37, Mrpl39, Mrpl40, Mrpl43, Mrpl52, Mrpl55, Mrps12, Mrps23, Mrps27, Mrps28,
Mrps6, Mrrf, Mrto4, Msantd3, Msh2, Msh3, Msrb1, Msrb2, Mtbp, Mtcl3, Mterf2, Mterf4, Mtfp1, Mtfr2, Mtmr12, Mtrex, Mtx1, Mtx3, Mvd, Mvp, Mxi1, Mydgf, Myf5, Myl12b, Nmi,
Myo9a, Mzf1, Mzt2, N4bp2, N4bp2l1, Naa35, Naaa, Nagk, Ncapg2, Ncdn, Nckap1, Ncoa1, Ndor1, Ndrg2, Ndrg4, Ndufa1, Ndufa10, Ndufa11, Ndufa7, Ndufaf2, Ndufaf3, Ndufaf7, Ndufb2, Ndufb3, Ndufb5,
Ndufb6, Ndufs1, Ndufs2, Ndufs3, Ndufs5, Ndufs8, Nedd8, Nek9, Nelfa, Nemf, Nfkb1, Nfkbiz, Nfrkb, Nfs1, Ngdn, Ngrn, Nhej1, Nhs, Nhsl1, Nipal1, Nipal3, Nipsnap3b, Nmd3, Nme6, Nmnat1,
Nmnat2, Nmral1, Nmrk1, Noct, Nod1, Nog, Nol8, Nosip, Nox4, Npc1, Npdc1, Nphp1, Cnp, Npr2, Nr1h2, Nr2f1, Tec, Nrn1, Nsmaf, Nsmce2, Nsrp1, Nsun7, Nt5c, Nt5e, Ntaq1,
Nubpl, Nucb2, Nudcd2, Nudt16l1, Nudt18, Nuf2, Nufip1, Numa1, Numb, Nup107, Nup155, Nup50, Nup85, Nupr2, Nusap1, Nvl, Nxf1, Nxf3, Nxpe3, Nxt2, Oas1b, Oas1c, Obi1, Obsl1, Odad4,
Odf2l, Oip5, Olfml3, Orai3, Orc1, Ormdl1, Ormdl3, Oscp1, Ost4, Otud5, Oxnad1, Oxsr1, P2rx6, P2ry2, Pafah2, Pak1ip1, Pak3, Palb2, Pals1, Pank1, Pank4, Paox, Papolg, Paqr7, Parp10,
Parp11, Parp14, Parpbp, Pawr, Pbdc1, Pcca, Pccb, Pcf11, Pcgf1, Pcnp, Pdcd7, Pdcl, Pdcl3, Pde6d, Pdf, Pdp2, Pdpk1, Pds5b, Pdxdc1, Pdxk-ps, Pdzd11, Peak1, Pecr, Pef1, Pelp1,
Pex11a, Pex12, Pex13, Pex3, Pfdn1, Pfdn6, Pgap3, Pggt1b, Phb2, Phc3, Phf21a, Phkb, Phldb1, Phldb3, Phospho2, Phpt1, Phyh, Pibf1, Pidd1, Pigg, Pigh, Pigl, Pigu, Pik3c2a, Pikfyve,
Pisd-ps1, Pisd-ps3, Pitx3, Pknox2, Pla2g7, Plcd3, Pld3, Plekha5, Plin2, Plp2, Plpp5, Pmm2, Pms1, Pno1, Pnp, Pnpla7, Pnpo, Pnpt1, Pnrc1, Pofut4, Pola2, Polb, Pole3, Poll, Poln,
Polq, Polr1b, Polr1c, Polr1d, Polr1has, Polr2f, Polr2h, Polr2k, Polr3b, Polr3g, Pop5, Pop7, Pot1a, Pot1b, Ppat, Ppcs, Ppdpf, Ppia, Ppig, Ppih, Ppil4, Ppip5k2, Ppm1b, Ppm1k, Ppp1r16a,
Ppp1r7, Ppp2r1b, Praf2, Prelid2, Prep, Prim1, Prkaa1, Prodh, Prorp, Pros1, Prpf31, Prpf38a, Prpf4b, Prr12, Prr14, Prrc2c, Psen1, Psenen, Pskh1, Psma1, Psmb3, Psmb5, Psmc2, Psmd10, Psmd13,
Psmd5, Psme1, Ptcd1, Ptcd2, Tep1, Ptgr2, Ptgs2, Ptpn2, Ptrh2, Pum3, Pus7l, Pvr, Pmp22, Pyroxd2, Rab13, Rab23, Rab30, Rab36, Rab5a, Rabepk, Rabgap1l, Rabggta, Rad54b, Rad9b, Raet1a,
Ralbp1, Ralgapa1, Ramac, Ranbp2, Ranbp6, Rap1gds1, Rasa2, Rasd1, Rbfox2, Rbl1, Rbm12, Rbm18, Rbm22, Rbm26, Rbm43, Rbm8a, Rbmx2, Rbmxl1, Rbpms2, Rbx1, Rce1, Rcor3, Pan2, Reep5, Relch,
Reps1, Rere, Retsat, Rexo1, Rexo2, Rexo4, Rfx1, Rgs10, Rgs2, Rhebl1, Rhpn2, Ric8a, Ric8b, Rictor, Rigi, Rilp, Rims2, Rmnd5b, Rmp24, Rnf113a1, Rnf123, Rnf13, Rnf138, Rnf146, Rnf149,
Rnf20, Rnf217, Rnf25, Rnf41, Rnf8, Rnh1, Rnpc3, Rnu12, Robo2, Romo1, Rp2, Rpa3, Rpap1, Rpap3, Rpe, Rpf1, Rpl13, Rpl23a, Rpl26, Rpl28, Rpl3, Rprd1b, Rps10, Rps13, Rps18,
Rps19bp1, Rps21, Rps25, Rps26, Rps27a, Rps28, Rps29, Rpusd3, Rpusd4, Rrad, Rras2, Rrn3, Rsl1d1, Rsph3a, Rsph3b, Rsrc1, Rsrc2, Rsu1, Rtn4ip1, Rttn, Rundc1, Rwdd2b, Rwdd4a, Samd12, Samd9l,
Samhd1, Sars2, Sart1, Sass6, Saxo2, Sbds, Scaf8, Scand1, Scarna17, Scfd1, Scly, Sco2, Scrn3, Sdccag8, Sdf2, Sdha, Sdhaf1, Sdhaf4, Sec22b, Sec61b, Sec62, Secisbp2, Selenoi, Selenop, Sem1,
Sema3d, Sema4b, Serac1, Sergef, Serp2, Serpinb9, Sertad4, Setd2, Setd4, Setdb2, Wbp4, Sf3b3, Sap130, Sfxn4, Sgf29, Sgms1os1, Spp1, Sgsh, Sgsm2, Sgsm3, Sh3bgrl3, Sh3bp5l, Sharpin, Shisa5, Shkbp1, Siah1b,
Siah2, Sin3a, Sir2l1, Sirt3, Sirt4, Sirt6, Six5, Ska2, Skap2, Skida1, Slc12a9, Slc16a2, Slc18b1, Rfc1, Slc25a12, Slc25a19, Slc25a27, Slc25a46, Slc26a11, Slc26a6, Slc29a2, Slc2a13, Slc2a4, Slc2a8, Slc30a6,
Slc33a2, Slc35a2, Slc35e4, Slc35f6, Sat2, Slc38a6, Slc39a9, Slc49a4, Slc4a11, Slc4a1ap, Rft1, Slc52a2, Slc5a3, Slc66a1, Slc67a2, Slc71a2, Slc7a6os, Slc9a8, Slc9d1, Slf1, Slfn3, Slfn9, Sltm, Slx1b, Slx9, Smad3,
Smad6, Smap2, Smarca5, Smarcc2, Smarcd1, Smarcd2, Smarcd3, Smc3, Smim10l1, Smkr1-ps, Smndc1, Smpd1, Smpd2, Smpd5, Smpdl3b, Smug1, Snf8, Snhg7, Snhg8, Snip1, Snora16a, Snora64, Snora7a, Snord12, Snord15a,
Snord1c, Snord2, Snord32a, Snord49a, Snord55, Snord68, Snrnp25, Snrnp27, Snrpc, Snrpg, Snta1, Snupn, Snx13, Snx15, Snx16, Snx17, Snx18, Snx32, Snx4, Acat2, Son, Sord, Sox4, Spag4, Spag7,
Spata2l, Spata7, Spcs3, Spdl1, Spg11, Spock2, Spopl, Sppl2b, Spred2, Spry1, Spsb4, Sptlc2, Sqor, Srebf1, Srebf2, Srek1ip1, Srp14, Srp68, Srp72, Srpk2, Srrd, Srsf10, Srsf11, Srsf2, Srsf6,
Srsf7, Ssbp2, Ssh2, Ssna1, Ssr2, Ssr4, Stag1, Stau1, Steap2, Steep1, Sting1, Stk32c, Stk35os1, Stk36, Strn4, Stx18, Stx8, Stxbp2, Sub1, Sulf1, Sulf2, Suox, Supt20, Supt5, Supt6,
Supt7l, Suz12, Swap70, Swsap1, Synpo2, T2, Tacc3, Taco1, Taf11, Taf2, Taf3, Taf4b, Tasp1, Tax1bp1, Tbc1d13, Tbc1d15, Tbc1d19, Tbc1d22a, Tbc1d32, Tbc1d5, Tbc1d7, Tbca, Tbcd, Tbce, Tbrg3,
Tbx18, Tbx2, Tcaf2, Tceal1, Tceal8, Tcf7, Tcn2, Tcp1, Tcp11l2, Tcte2, Tctn2, Tecpr2, Tefm, Tenm4, Tex9, Tfpt, Tgfbrap1, Tha1, Thap7, Thg1l, Thnsl1, Timcc, Timm10, Timm22, Timm29,
Timmdc1, Tinf2, Tiparp, Tirap, Tk2, Tle4, Tlr3, Tm9sf1, Tma16, Tma7, Tmed1, Tmed3, Tmem107, Tmem126b, Tmem128, Tmem131, Tmem140, Tmem158, Tmem165, Tmem167b, Tmem168, Tmem169, Tmem175, Tmem179b, Tmem186,
Tmem203, Tmem208, Tmem234, Tmem237, Tmem242, Tmem25, Tmem256, Tmem267, Tmem41b, Tmem43, Tmem50b, Tmem67, Tmem71, Tmem87a, Tmem87b, Tmem9, Tmem9b, Tmtc3, Tnfrsf21, Tnik, Tnip2, Tnpo3, Tnrc6c, Tns3, Tomm22,
Tomm40, Tomm6, Tomm7, Tomt, Tonsl, Top1, Top6bl, Tpd52l1, Tpd52l2, Tradd, Traip, Tram1, Trappc11, Trappc13, Trappc2l, Trappc4, Triap1, Trim21, Trim33, Trim39, Trim47, Trim65, Trip12, Trip13, Troap,
Trpc2, Trrap, Tsc1, Tsen2, Tshz1, Tspan2os, Tspyl5, Tsr2, Ttk, Ttc12, Ttc16, Ttc17, Ttc21b, Ttc27, Ttc32, Ttc33, Ttc8, Ttll5, Ttll7, Tubgcp2, Tubgcp3, Tug1, Tut1, Twnk, Txndc12,
Txndc15, Txndc9, Txnrd2, Tysnd1, Tyw3, Tyw5, Uba5, Ube2l6, Ube2n, Ube2t, Ube3d, Ubfd1, Ubl3, Ubl5, Ubl7, Ubr4, Ubr7, Ubxn11, Ubxn6, Ubxn8, Uck2, Ucp2, Ufd1, Ufsp2, Ugdh,
Uggt2, Uhrf2, Ulk1, Ulk4, Unc45b, Unc50, Upf3a, Uqcc6, Uqcr10, Uqcrc2, Urb1, Urm1, Uros, Usf1, Usp34, Usp39, Usp5, Usp6nl, Usp8, Utp15, Utp20, Utp6, Vars1, Vcf2, Vkorc1,
Vmac, Vmp1, Vps13a, Vps13b, Vps16, Vps25, Vps26b, Vps41, Vps53, Vps72, Vrk3, Vsig10, Washc3, Washc5, Wdr31, Wdr45, Wdr55, Wdr6, Wdr73, Wdr74, Wdr75, Wdr81, Wdr82, Wdr83, Wdr90,
Wdr93, Wipf2, Wiz, Wnt5a, Wwc2, Xpa, Rad51, Xrn1, Yae1d1, Yipf1, Yipf3, Yipf4, Yju2, Ypel5, Ythdc1, Ythdc2, Ywhaq, Zbed6, Zbtb1, Zbtb11, Zbtb2, Zbtb24, Zbtb26, Zbtb45, Zbtb48,
Zbtb5, Zbtb6, Zbtb8os, Zc3h13, Zc3h18, Zc3h7b, Zc3hc1, Zc4h2, Zcchc7, Zcchc9, Zdhhc1, Zdhhc4, Zfand6, Zfc3h1, Zfp1003, Zfp1006, Zfp1008, Zfp108, Zfp109, Zfp110, Zfp119a, Zfp119b, Zfp12, Zfp133-ps, Zfp14,
Zfp142, Zfp146, Zfp169, Zfp182, Zfp184, Zfp189, Zfp202, Zfp235, Pex1, Zfp266, Zfp27, Zfp28, Zfp282, Zfp3, Zfp329, Zfp36l2, Zfp37, Zfp41, Zfp426, Zfp428, Zfp429, Zfp446, Zfp455, Zfp456, Zfp458,
Zfp473, Zfp493, Zfp511, Zfp518a, Zfp521, Zfp524, Zfp532, Zfp54, Zfp558, Zfp560, Zfp566, Zfp579, Zfp580, Zfp595, Zfp599, Zfp619, Zfp629, Zfp638, Zfp64, Zfp653, Zfp661, Zfp667, Zfp689, Zfp707, Zfp738,
Zfp759, Zfp763, Zfp780b, Zfp781a, Zfp784, Zfp808, Zfp809, Zfp827, Zfp830, Zfp846, Zfp871, Zfp873, Zfp93, Zfp934, Zfp94, Zfp940, Zfp946, Zfp949, Zfp953, Zfp959, Zfp963, Zfp970, Zfp975, Zfp976, Zfp994,
Zfr2, Zfyve16, Zhx3, Zic1, Zkscan6, Zmat1, Zmym1, Zmym2, Zmym3, Zmynd11, Zng1, Znhit1, Zranb2, Zranb3, Sp2, Zscan12, Zscan20, Zscan22, Zup1, Zzef1

Gene set: H3K4me3 myocyte mm9
